Organism: Homo sapiens
Source: Probes & Drugs

Targets (5):
- CHRM1 (cholinergic receptor muscarinic 1): biochemical pActivity 7.04
- LMNA (lamin A/C): biochemical pActivity 4.45
- CHRM3 (cholinergic receptor muscarinic 3): biochemical pActivity 6.36
- CHRM2 (cholinergic receptor muscarinic 2): biochemical pActivity 6.49
- CHRM4 (cholinergic receptor muscarinic 4): biochemical pActivity 6.37

Compound: EUCATROPINE
